# SMARCC1-associated developmental dysgenesis syndrome

Organism: Homo sapiens
Source: GenCC gene-disease validity submissions

Genes (1):
- SMARCC1 (SWI/SNF related BAF chromatin remodeling complex subunit C1): definitive (autosomal dominant, ClinGen) PMID:11604513 PMID:24170322; strong (autosomal dominant, PanelApp Australia) PMID:24170322 PMID:33077954

Identifier: MONDO:0700123
